Organism: Nakaseomyces glabratus CBS 138
Source: Gene Ontology annotations
Aspect: cellular component
Evidence codes: IEA electronic annotation

Genes annotated directly (1):
- RPD3 (histone deacetylase RPD3): part of, IEA

GO term: Rpd3L complex
A histone deacetylase complex which deacetylates histones preferentially in promoter regions. Composed of a two copies of catalytic histone deacetylase subunit (S. pombe Clr6/ S. cerevisiae Rpd3p), an Sds-3 family protein (S. pombe /S. cerevisiae Sds3(p) ), two copies of SIN3 family co-repressor (S. pombe Pst1/ S. cerevisiae Sin3p, a WD repeat protein/ histone chaperone (S. pombe Prw1/ S. cerevisiae Ume1p), and a zf- PHD finger ( S. pombe Png2/ S. cerevisiae Pho23p), plus 4 additional subunits, and associated factors.
Identifier: GO:0033698
Synonyms: Clr6 histone deacetylase complex I/I'; Clr6L complex; Rpd3C(L); Sin3L complex
Parent terms: is a Sin3-type complex
